Relations of Homo sapiens DOC2B in MSigDB transcription factor motif sets, through Pathway Commons

DOC2B has its expression controlled by FOXF2; HMGA1; MYOD1; NHLH1; SP1; TCF3.